Organism: Homo sapiens
Source: Enrichr library BioPlex 2017
Set type: proteins that physically interact with the named protein or belong to its complex
Resource: http://bioplex.hms.harvard.edu/

Genes (16):
ASIC4 ADGRG5 HTR3A ZNRF4 PCDHB16 IL17RC TMEM9B MANSC1 UPK1A PMEL TCTN2 MPPE1 CHRND MCOLN3 CD79B TMPRSS12

Gene set: ABCA3
